GO term: SAS acetyltransferase complex
Species: Saccharomyces cerevisiae S288C
Database: Gene Ontology annotations
Description: A protein complex that possesses histone acetyltransferase activity and links histone acetylation to the assembly of transcriptionally silent chromatin. In vitro, the complex acetylates lysine 16 of histone H4 and lysine 14 of histone H3, although the latter may not be relevant in vivo. The complex contains a catalytic subunit and at least two other subunits; in Saccharomyces, the catalytic subunit is Sas2p and additional subunits are Sas4p and Sas5p.
Identifier: GO:0033255
Synonyms: SAS-I complex
Parent terms: is a piccolo histone acetyltransferase complex
Aspect: cellular component
Evidence codes: IBA biological aspect of ancestor; IDA direct assay; IEA electronic annotation; IPI physical interaction

Genes annotated directly (3):
- SAS4 (Sas4p): part of, IPI PMID:11731480; IDA PMID:12626510; IEA; IBA
- SAS5 (Sas5p): part of, IPI PMID:11731480; IDA PMID:12626510; IPI with SAS4 PMID:15788653
- SAS2 (histone acetyltransferase): part of, IPI PMID:11731480; IDA PMID:12626510; IPI with SAS4 PMID:15788653
